Organism: Saccharomyces cerevisiae S288C
Source: Saccharomyces Genome Database phenotype annotations

Genes whose perturbation gives this phenotype (1):
- AUA1 (Aua1p): dominant negative, classical genetics PMID:8497191

Phenotype: resistance to chemicals: decreased (5-fluorotryptophan)
Parent terms: is a resistance to chemicals: decreased
